Organism: Rattus norvegicus
Source: Rat Genome Database disease ontology annotations
Evidence codes: ISO sequence orthology; ISS sequence or structural similarity

Genes annotated directly (9):
- Ptch2 (patched 2): ISO from ClinVar PMID:16199547
- Ptch1 (patched 1): ISO from ClinVar PMID:10048928; ISO PMID:12925203; ISO PMID:15308259; 5 more
- Pth (parathyroid hormone): ISO from CTD PMID:24803734
- Wbp1l (WW domain binding protein 1-like): ISO from ClinVar PMID:12068298
- Sufu (SUFU negative regulator of hedgehog signaling): ISO from ClinVar PMID:12068298; ISS from MouseDO
- Smo (smoothened, frizzled class receptor): ISO PMID:15308259
- Gli2 (GLI family zinc finger 2): ISO from CTD PMID:16936257
- Gli1 (GLI family zinc finger 1): ISO PMID:15308259
- Shh (sonic hedgehog signaling molecule): ISO PMID:9115210; ISS from MouseDO

Disease: nevoid basal cell carcinoma syndrome
A syndrome characterized by multiple early-onset basal cell carcinoma, multiple jaw keratocysts and skeletal abnormalities.
Identifier: DOID:2512
Synonyms: basal cell nevus syndrome; BCNS; fifth phacomatoses; fifth phacomatosis; Gorlin-Goltz syndrome; Gorlin syndrome
Parent terms: is a bone development disease; is a syndrome; is a Odontogenic Cysts; is a Multiple Abnormalities; is a Multiple Basal Cell Carcinoma
Child terms with annotated genes: nevoid basal cell carcinoma syndrome 1 (3); nevoid basal cell carcinoma syndrome 2 (1)
